# Schwann cell proliferation

Organism: Sus scrofa
Source: Gene Ontology annotations
Aspect: biological process
Evidence codes: IEA electronic annotation

The multiplication or reproduction of Schwann cells, resulting in the expansion of their population. Schwann cells are a type of glial cell in the peripheral nervous system.

Genes annotated directly (1):
- NF2 (NF2, moesin-ezrin-radixin like (MERLIN) tumor suppressor): involved in, IEA

Identifier: GO:0014010
Parent terms: is a glial cell proliferation
